TFCP2L1
Homo sapiens, Enrichr library Enrichr Submissions TF-Gene Coocurrence

Set type: genes that most often occur with a transcription factor in gene lists submitted by users
Resource: http://amp.pharm.mssm.edu/Enrichr

Genes (299):
LCN2, EDN1, PRNP, INHBB, SLC2A1, SORL1, NDRG1, TXNIP, MYC, FN1, FGFR3, EPHX2, CAMK2N1, SERPINE1, AQP3, SELENBP1, ETS1, MYO5C, PMEPA1, HPGD, FGFR1, DEPTOR, NIBAN1, CCN1, DSP,
EGFR, NEDD4L, NPNT, DSC2, GJA1, MT2A, PADI2, SULF2, APOE, PTPRF, LGALSL, MAF, ALCAM, KRT18, CLMN, SLC47A1, KLF9, PAPSS2, SLC1A3, ITM2C, SEMA3C, ADM, PTP4A3, EGLN3, CXCR4,
FLNB, LRIG1, FADS1, NDRG2, SDC4, CREB3L1, MGAT4A, DUSP5, GADD45G, GPRC5A, ELF3, BHLHE40, MET, GADD45B, ANXA3, TMEM37, RETREG1, EPAS1, IER3, PRKCSH, LGALS12, RHOB, DPYSL2, IGFBP2, LAMA3,
CLDN1, TNS3, ANXA2, CLDN4, ALDH1A1, PKP2, COL5A1, ID1, SFN, LCP1, PPL, SOX9, CDH3, MYH14, DPP4, WFDC2, ADAMTS1, SOX4, NR4A1, CORO2A, LGALS3, CEBPD, PXDN, TGM2, TGFBI,
FZD9, SLC2A3, CXCL14, SLC40A1, NUPR1, DUSP4, PPARG, CGNL1, SORBS2, SOCS2, COBL, CDH1, F2RL1, ANK3, SORBS1, PLEKHH1, CHD6, POLR2D, KCNMA1, RRAGD, CADPS2, EPHX1, LAMB3, PARM1, SOCS3,
KRT7, MKI67, RBM47, TINAGL1, PDPK1, VEGFA, GPX3, DUSP6, AURKB, LPAR1, CASZ1, EMP1, TBX3, EPCAM, NAV2, FOSB, NEBL, EPHA2, FBXO32, KRT19, IGFBP5, SCNN1A, CD55, THBS1, PRG2,
CELSR1, PROM1, HSD11B2, CXCL12, FMO4, SOAT2, ATP1B1, FHL1, ITGA6, BTG2, AK4, LMO7, MAFB, CKB, VSIG2, ETS2, TGFBR3, IGFBP6, ANGPTL4, GPNMB, HMOX1, SLC7A8, ANPEP, IRS2, RHPN2,
CD9, SPARC, ABCA1, MTUS1, FOS, PODXL, PERP, PLPP3, AKAP12, CCN2, SERPINB8, CYP1B1, DDR2, EPHA4, SERPINE2, MPZL2, AHNAK, KLF4, JUN, SPP1, CXCL10, PLLP, MME, CPA4, DDIT4,
LIFR, IQGAP2, PLEKHA6, DUSP1, CLU, DSG2, GDF15, EFNB2, ATF3, FGFR2, HLF, MELTF, GATA3, HSPB1, EHF, KCNK5, TMPRSS2, JUNB, MCAM, SFRP1, PRSS23, CGN, PTGS2, KLF5, MYLK,
DPYSL3, CHEK2, ADGRG1, SPINT1, SELENOP, ANO1, FKBP5, SGK3, SMIM29, SGK1, ID3, RGS2, ARL4C, C3, NR4A2, COL1A1, PHLDA1, LPL, UPP1, NRP2, HOOK1, KRT8, GLUL, ETV5, SLC7A2,
MGLL, TRIM2, IGFBP3, TSC22D3, PPARGC1A, PCDHB16, ASS1, FANCA, CSTB, TGFB2, CD44, LAMC2, GRHL2, WWC1, COL4A2, TNS1, MYOF, SLC4A4, NRP1, EGR1, NCOA3, DLC1, CDKN1A, HOOK2, SLC7A5,
ERBB3, ERRFI1, KIT, GJB2, F3, ENC1, CCND1, PLXNA2, IRF6, CCND2, CPM, PDK4, CAV1, PIK3R1, GSN, ZFP36, CA2, KLF6, ZBTB16, TIMP3, COL4A1, EFEMP1, FOSL2, MRTFA
